low-density lipoprotein particle remodeling
Homo sapiens, Harmonizome dataset GO Biological Process Annotations 2023

The acquisition, loss or modification of a protein or lipid within a low-density lipoprotein particle, including the hydrolysis of triglyceride by hepatic lipase, with the subsequent loss of free fatty acid, and the transfer of cholesterol esters from LDL to a triglyceride-rich lipoprotein particle by cholesteryl ester transfer protein (CETP), with the simultaneous transfer of triglyceride to LDL. (Gene Ontology, GO_0034374)

Link: http://amigo.geneontology.org/amigo/term/GO_0034374
Set type: biological process
Association: gene-biological process associations from curated gene annotations
Measurement: association by literature curation

Genes (13):
ABCG1, AGT, AGTR1, APOA2, APOB, CETP, LIPC, MPO, PLA2G10, PLA2G2A, PLA2G3, PLA2G5, PLA2G7
